Set: TANC2
Species: Homo sapiens
Database: Harmonizome dataset Pathway Commons Protein-Protein Interactions
Description: tetratricopeptide repeat, ankyrin repeat and coiled-coil containing 2.  (NCBI Entrez Gene Database, 26115)
Link: http://www.ncbi.nlm.nih.gov/gene/26115
Set type: interacting protein
Association: protein-protein associations from low-throughput or high-throughput protein-protein interaction data
Measurement: association by data aggregation

Genes (663):
ABCF1, ABCF3, ABLIM1, ACTB, ACTL6A, ACTR1A, ACTR2, ADNP, AFG2A, AGAP3, AHNAK, AKAP8, ALMS1, AMER1, AMOTL1, AMOTL2, AMPD2, ANAPC1, ANAPC2, ANAPC5, ANAPC7, ANLN, ANXA11, ANXA7, AP1B1,
APC, ARAF, ARCN1, ARFIP1, ARGLU1, ARHGEF1, ARHGEF2, ARID1A, AURKB, BAD, BAG2, BAG5, BAIAP2, BAZ1A, BCAS2, BCLAF1, BID, BLTP3B, BRAF, BRD2, BRD4, BRD7, BRD8, BTAF1, BUB1,
BUB1B, BUB3, BZW1, CAMKK1, CAPG, CAPZA1, CARD10, CBL, CCDC6, CCDC77, CCDC88C, CCNB1, CCT2, CCT3, CCT4, CCT5, CCT6A, CCT7, CCT8, CDC16, CDC20, CDC23, CDC25C, CDC27, CDC42EP1,
CDC5L, CDC73, CDK16, CDK17, CDK18, CDK9, CDKN2AIP, CEP170, CEP170B, CEP192, CEP295, CEP72, CEP85, CEP89, CHD1L, CHD8, CHEK1, CHERP, CKAP5, CLASP1, CLASP2, CLINT1, CNOT1, CNOT10, CNOT12,
CNOT3, CNTROB, COPA, COPB1, COPB2, COPG1, COPG2, COPS5, CPSF2, CPSF3, CPSF7, CRTC2, CRTC3, CSE1L, CSTF3, CTNNA1, CTNNB1, CTNND1, CUL1, CWC15, CYFIP2, CYLD, DCTN2, DDB1, DDX17,
DDX19A, DDX19B, DDX39A, DDX39B, DDX3X, DDX41, DDX42, DDX47, DDX5, DDX6, DENND1A, DENND4A, DENND4C, DEPDC7, DIAPH1, DIDO1, DMAP1, DMTN, DNAJA1, DNM1L, DNM2, DOCK11, DOCK5, DOCK8, DRG1,
DSP, DTYMK, DYNC1H1, DYNC1LI1, DYNC1LI2, ECT2, EDC3, EDC4, EEF1A1, EFTUD2, EHD1, EHD4, EHMT1, EIF2B4, EIF2D, EIF2S3, EIF3B, EIF3G, EIF3I, EIF4A1, EIF4A2, EIF4A3, EIF4E2, EIF4G2, EIF5B,
ELAVL1, ELF2, ELP1, ENAH, ENTR1, EPB41L3, EPPK1, EPS8L2, ERAL1, ERC1, ERCC1, ERCC6L, ETF1, ETV6, EWSR1, EXO1, EXOC2, EXOC4, EXOC5, EXOC7, EXOSC10, FAF1, FANCD2, FANCI, FASN,
FEN1, FERMT1, FHOD1, FOXO3, FUS, GAPDH, GAPVD1, GARRE1, GATAD2A, GCN1, GEMIN4, GEMIN6, GIGYF1, GIGYF2, GMPS, GNAS, GNB3, GOLGB1, GPS2, GRIP1, GSDME, GTF2I, GTF3C2, GTF3C5, GTPBP1,
GULP1, HAUS7, HBS1L, HDAC1, HDAC2, HDAC4, HDAC5, HDAC7, HDLBP, HELLS, HGS, HIC2, HIP1R, HIRA, HLTF, HNRNPA2B1, HNRNPC, HNRNPF, HNRNPH1, HNRNPK, HNRNPM, HNRNPU, HSP90AA1, HSP90AB1, HSP90B1,
HSPA12A, HSPA5, HSPA6, HSPA8, HSPB1, HSPD1, HUWE1, ILF2, INTS1, INTS3, INTS6, INTS8, IPO5, IPO7, IPO9, IQGAP1, IRS2, IRS4, ITPK1, KANSL1, KDM1A, KHDRBS1, KIAA0930, KIAA1671, KIF11,
KIF1B, KIF1C, KIF21A, KIF2C, KIF4A, KLC2, KLC4, KNL1, KPNA2, KPNB1, KSR1, LARP1, LAS1L, LATS2, LENG9, LIMA1, LIMS1, LMNA, LMO7, LRRC1, LRRC40, LRWD1, LUZP1, LZTS2, MACF1,
MAD1L1, MAGEE2, MAP2K1, MAP2K2, MAP2K4, MAP2K7, MAP3K2, MAP7, MARK1, MARK2, MARK3, MAST2, MATR3, MDN1, MED12, MED12L, MED16, MED4, MELK, MIA3, MPDZ, MPHOSPH9, MPP2, MRE11, MSH2,
MSH6, MTA2, MTA3, MTMR12, MTREX, MVP, MYBBP1A, MYH9, MYO15B, NACC1, NADK, NAT10, NAV1, NBN, NCAPD2, NCAPH, NCKAP1, NCKIPSD, NCOR1, NDC80, NELFA, NELFB, NF1, NFKB2, NIBAN2,
NINL, NIPBL, NONO, NOTCH1, NOTCH2, NPM1, NRG1, NSF, NSUN5, NUDC, NUDT21, NUF2, NUP107, NUP155, NUP160, NUP93, OFD1, ORC2, ORC3, OXSR1, PAK4, PALS1, PARD3, PARP1, PARP8,
PARVA, PARVB, PATJ, PCBP1, PCBP2, PCM1, PCNT, PDLIM7, PELO, PFKFB2, PFKM, PFKP, PHGDH, PHLDB2, PI4KB, PICALM, PIK3C2A, PKN2, PKP2, PKP4, PLEC, PLEKHA5, PLEKHA7, PLK1, PLRG1,
PNN, POLD1, POLR1C, POLR3D, POLR3E, PPFIA1, PPFIBP1, PPM1D, PPM1H, PPP1CA, PPP2R1A, PPP2R5D, PRCC, PRKDC, PRP4K, PRPF19, PRPF3, PRPF6, PRPF8, PSMC1, PSMC2, PSMC3, PSMC4, PSMC5, PSMC6,
PSMD1, PSMD11, PSMD12, PSMD13, PSMD2, PSMD3, PSTPIP2, PTBP1, PTBP2, PTBP3, PTPN13, PTPN14, PUM1, R3HDM1, R3HDM2, RAB11FIP1, RAB11FIP2, RACGAP1, RAD18, RAD50, RAF1, RALGPS2, RALY, RANBP2, RANGAP1,
RAPGEF6, RASAL2, RAVER1, RBBP4, RBBP5, RBBP7, RBM17, RBM39, RBM4, RBM45, RBM7, RBMX, RCOR1, REEP4, RFC2, RFC3, RFC4, RFC5, RFX1, RFX5, RICTOR, RIF1, RNF130, RNF17, RNF32-DT,
ROCK2, RPL13, RPL22, RPL24, RPL31, RPLP0, RPS13, RPS6KA4, RPS6KB2, RTCB, RTKN, RUVBL1, RUVBL2, RXRB, SACK1B, SAMD4A, SAMD4B, SART1, SCAF8, SCRIB, SCYL2, SEC16A, SEC23A, SEC24C, SEH1L,
SENP3, SEPTIN9, SETX, SF3A1, SF3A2, SF3A3, SF3B1, SF3B2, SF3B3, SFI1, SFPQ, SH3PXD2A, SH3RF1, SH3RF3, SHC1, SHKBP1, SHROOM3, SIN3A, SIPA1L1, SIPA1L3, SMARCA5, SMARCAD1, SMARCB1, SMARCC1, SMARCC2,
SMARCD1, SMARCE1, SMC1A, SMC2, SMC3, SMC4, SMCHD1, SMN2, SNAPC4, SNRNP200, SNRNP40, SNRNP70, SNRPA, SNRPA1, SNRPD1, SNRPD3, SNRPE, SNW1, SNX12, SNX2, SORBS1, SORBS2, SPEN, SPTAN1, SPTBN1,
SREK1, SRGAP2, SRP54, SRP68, SRP72, SRRM1, SRSF1, SRSF4, SRSF7, SSUH2, STAB1, STAG2, STAM, STAT3, STK24, STK3, STXBP4, SUGT1, SUMO1, SUPT16H, SYMPK, TAF15, TAF5L, TARDBP, TBC1D1,
TBC1D22A, TBC1D22B, TBC1D4, TBC1D5, TBL1XR1, TCHP, TCP1, THAP1, THRAP3, TIAL1, TLN1, TLN2, TMOD3, TMPO, TNFAIP2, TNPO1, TNRC6B, TP53BP2, TPD52L1, TPR, TPX2, TRAP1, TRIM21, TRIM27, TRIM28,
TRIM32, TRIM37, TRIP13, TRMT1L, TRRAP, TRUB1, TSC2, TSG101, TTC28, TUBA1C, TUBA4A, TUBB, TUBB4B, TUBG1, TUBGCP2, TUBGCP3, TUBGCP4, TWF1, U2AF1, U2AF2, U2SURP, UBA5, UBE2M, UBE2N, UBE2S,
UBL4A, UBN1, UCHL5, UMPS, UNC45A, UPF1, UPF2, USO1, USP10, USP24, USP39, USP54, USP8, VIM, VIPAS39, VPS33A, VPS33B, VPS36, VPS51, WDR18, WDR33, WNK1, WRNIP1, XPO5, XRN2,
YEATS4, YLPM1, YWHAB, YWHAE, YWHAG, YWHAH, YWHAQ, YWHAZ, ZBTB7C, ZC3HC1, ZCCHC8, ZFP36L2, ZNF638
